Organism: Caenorhabditis elegans
Source: WormEnrichr library GO Molecular Function AutoRIF Predicted zscore
Set type: genes predicted for the term from their co-expression with genes already linked to it

Genes (200):
unc-13 nep-21 dop-1 mec-18 frm-3 tax-6 nep-26 lad-2 pde-4 Y73F8A.5 lgc-39 acy-2 snt-1 cah-6 nrsn-1 Y54G2A.26 fmil-1 npr-16 sol-1 F10E7.9 ptp-3 T28D6.5 qui-1 F32B5.7 inx-1
gar-1 unc-79 lim-9 unc-25 F28E10.1 unc-7 F54E4.3 unc-18 unc-36 avr-14 rga-6 atln-2 che-12 eat-4 cdka-1 trp-2 H11E01.3 dop-5 gpcp-1 cah-2 tmc-1 aex-3 C29H12.6 dgk-1 cest-19
egl-21 egl-2 unc-58 srsy-2 sbt-1 ida-1 glc-3 madd-4 unc-49 ZC581.9 unc-80 T12A7.2 clh-2 unc-77 nssp-70 F54G2.1 cab-1 glb-25 tom-1 unc-2 ZK265.7 cpna-5 ptl-1 dyn-1 rpy-1
kin-2 pde-1 mec-1 aat-5 abts-3 kcnl-3 seb-3 kin-29 mgl-3 prhg-1 pll-1 rbf-1 kcc-2 frm-8 pitp-1 kvs-3 rimb-1 nlp-14 F20D6.8 olrn-1 unc-103 dop-2 dmsr-8 marc-5 T28D6.4
dmsr-1 gpr-158 arcp-1 egl-8 gbb-1 K02F2.5 glr-5 tag-180 dgk-3 unc-43 DH11.5 jip-1 T13H5.1 npr-3 rgs-6 nca-2 kin-1 cmk-1 unc-14 H10E21.5 apt-9 tpa-1 flp-1 slo-1 ilcr-1
daf-5 lge-1 ubc-17 gar-2 unc-73 egl-19 pdf-1 sul-2 gbb-2 lin-14 pghm-1 lgc-56 jph-1 C26D10.6 twk-43 F21D12.3 unc-10 snt-4 syd-1 slo-2 tyra-3 rab-3 shk-1 lev-10 unc-41
trk-1 C03H5.6 rhgf-1 hif-1 tbc-8 K05F1.6 ncx-4 unc-9 pdfr-1 shl-1 dyc-1 frpr-9 kcnl-1 clip-1 lec-3 dgk-5 sad-1 unc-104 glb-24 nrx-1 ccb-1 daf-37 bug-1 twk-2 cal-4
mpz-1 cha-1 acy-1 sipa-1 nep-11 lron-5 plc-1 amt-3 nhr-1 jnk-1 ckr-2 W05H12.1 scd-2 mfsd-6 twk-17 exp-2 cla-1 tbc-16 H01G02.3 gpa-7 npr-2 lgc-58 unc-1 camt-1 klp-4

Gene list: voltage-gated calcium channel activity (GO:0005245)
